Organism: Danio rerio
Source: ZFIN single-gene phenotypes, by affected structure or process
Aspect: biological process

Genes whose perturbation gives this phenotype (10):
- tpma (alpha-tropomyosin): (absent) la2Tg + MO1-tpma ZDB-PUB-160411-7
- eaf1 (ELL associated factor 1): (process quality) AB + MO3-eaf1 ZDB-PUB-140321-9
- stag1a (STAG1 cohesin complex component a): (increased process quality) stag1a<nz204/+> (WIK) ZDB-PUB-201229-41; (increased process quality) stag1a<nz204/nz204> (WIK) ZDB-PUB-201229-41
- rnf145b (ring finger protein 145b): (absent) la2Tg + MO1-rnf145b ZDB-PUB-160411-7
- jmjd1cb (jumonji domain containing 1Cb): (absent) la2Tg + MO3-jmjd1cb ZDB-PUB-160411-7
- ak3 (adenylate kinase 3): (absent) la2Tg + MO1-ak3 ZDB-PUB-160411-7
- arhgef3 (Rho guanine nucleotide exchange factor 3): (absent) la2Tg + MO1-arhgef3 ZDB-PUB-160411-7
- ak2 (adenylate kinase 2): (decreased process quality) EKW + MO2-ak2 ZDB-PUB-150708-3; (decreased process quality) ak2<hg14/hg14> ZDB-PUB-150708-3; (decreased process quality) ak2<hg16/hg16> ZDB-PUB-150708-3
- nfil3 (nuclear factor, interleukin 3 regulated): (disrupted) zdf11Tg + MO1-nfil3 ZDB-PUB-120510-5
- smoc2 (SPARC related modular calcium binding 2): (process quality) WT + MO4-tp53 + MO5-smoc2 ZDB-PUB-140722-8

Further genes annotated to more specific terms (45):
smim1 unm_sm319 epb41b rpl18 slc25a37 rps29 slc48a1b paw unm_sm294 unm_sm296 unm_sm07 ago2 sti bdh2 rps19 mnr foxc1a gata1a unm_sm280 spi1b nlrc3l drll.3 adnp2b etv7 gon4lb
rps14 adnpa hif1al unm_sm418 lamtor4 adnp2a ints5 klf3 hscb rpl11 dre-mir-451a rraga klf6a slc7a7 adnpb tnnt2a vgll4b unm_sm426 unm_sm322 eif1axb

Phenotype: myeloid cell development
The process whose specific outcome is the progression of a myeloid cell over time, from its formation to the mature structure.
Identifier: GO:0061515
Parent terms: is a hemopoiesis; part of myeloid cell differentiation
Child terms with annotated genes: microglia development (5); erythrocyte development (40)
